# ellipsoid body

Organism: Drosophila melanogaster
Source: FlyBase phenotype annotations (phenotypic class, or the anatomical structure affected)

A doughnut shaped synaptic neuropil domain of the central complex of the adult brain that lies just anterior to the fan-shaped body. Its hole (the ellipsoid body canal) points anteriorly and has an axon tract (the anterior bundle) running through it. It is divided into concentric layers and into 16 radial segments, 8 per hemisphere, numbered 1-8 from superior medial to inferior medial (Ito et al., 2014).

Genes whose perturbation gives this phenotype (38):
- babo (baboon): babo<9> (somatic clone) PMID:16437159
- bst: bst<P> PMID:10623899
- bwa (brain washing): bwa<P> PMID:10623899
- cas (castor): cas<290> (somatic clone) PMID:11335107; cas<290> (cell non-autonomous, somatic clone) PMID:11335107
- ccb (central complex broad): ccb<ks145> PMID:10512977; ccb<ks145> PMID:8478679; ccb<ks145> PMID:31754011; 2 more
- ccd (central complex deranged): ccd<KS135> PMID:8478679; ccd<KS135>; ccd<KS135> PMID:4020527
- cex (central complex): cex<KS181> PMID:8478679
- chico (chico): chico<unspecified> PMID:17021175
- cib (ciboulot): cib<E10> PMID:11030623; cib<E11> PMID:10623899; cib<P> PMID:11030623; 1 more
- cxb (calyx bulging): cxb<1> PMID:8790424
- Cyfip (Cytoplasmic FMR1 interacting protein): Cyfip<I471V> (adult stage) PMID:37704042; Cyfip<P760L> (adult stage) PMID:37704042
- dare (defective in the avoidance of repellents): dare<34> PMID:10498693; dare<5> PMID:10498693; dare<4> PMID:10498693
- drl (derailed): drl<2> PMID:9767102
- Dscam1 (Down syndrome cell adhesion molecule 1): Dscam1<18> (somatic clone) PMID:11856530
- ebo (ellipsoid body open): ebo<678> PMID:18161592; ebo<678> PMID:8790424; ebo<ebo-KS263> PMID:10512977; 4 more
- ey (eyeless): ey<D1Da> PMID:12324952; ey<D1Da> PMID:11153010; ey<unspecified> PMID:10681433; 1 more
- fmb (fused mushroom bodies): fmb<1> PMID:8790424
- mbd (mushroom body deranged): mbd<1> PMID:8790424
- mbmC (mushroom body miniature C): mbmC<1> PMID:8790424
- mbr (mushroom bodies reduced): mbr<1> PMID:8790424
- Mcm3 (Minichromosome maintenance 3): Mcm3<smu> PMID:8790424
- Mrtf (Myocardin-related transcription factor): Mrtf<Δ7> PMID:24012317
- Nab2 (Nuclear polyadenosine RNA-binding 2): Nab2<ex3> PMID:25980665
- neur (neuralized): neur<BG02391> PMID:18562639; neur<BG02542> PMID:18562639
- Nrg (Neuroglian): Nrg<892> PMID:8478679; Nrg<892> PMID:8790424; Nrg<849> PMID:10623902; 2 more
- pdm3 (pou domain motif 3): pdm3<1> PMID:22190420
- Pen (Pendulin): Pen<mbmB> PMID:8790424
- ph-p (polyhomeotic proximal): ph-p<602> (somatic clone) PMID:16495309
- PlexB (Plexin B): PlexB<KG00878> PMID:31564592
- Ptpmeg (Protein tyrosine phosphatase Meg): scc<P> PMID:10623899; scc<E8> PMID:10623899
- robo3 (roundabout 3): robo3<1> PMID:16003521
- Sema5c (Semaphorin 5c): Sema5c<BG01245> PMID:17435226
- sli (slit): sli<k04807b> (adult stage) PMID:27780041
- Tao (Tao): Tao<EP1455> (adult stage) PMID:21248138
- Ten-a (Tenascin accessory): Ten-a<900> PMID:23437330; Ten-a<cbd-KS96> PMID:8478679; Ten-a<cbd-KS96> PMID:23437330; 6 more
- TfAP-2 (Transcription factor AP-2): TfAP-2<19> PMID:11262226
- vap (vacuolar peduncle): vap<KS67> PMID:8790424
- Vav (Vav guanine nucleotide exchange factor): Vav<2> (adult stage, male limited) PMID:20147552

Identifier: FBbt:00003678
Synonyms: EB
Parent terms: is a synaptic neuropil domain; part of central body
